Organism: Canis lupus familiaris
Source: Gene Ontology annotations
Aspect: biological process
Evidence codes: IEA electronic annotation

Genes annotated directly (2):
- BMP4 (bone morphogenetic protein 4): involved in, IEA
- BATF (basic leucine zipper ATF-like transcription factor): involved in, IEA

Further genes annotated to more specific terms (2):
- SPI1 (Spi-1 proto-oncogene)
- SOX4 (SRY-box transcription factor 4)

GO term: lymphoid progenitor cell differentiation
The process in which a precursor cell type acquires the specialized features of a lymphoid progenitor cell. Lymphoid progenitor cells include progenitor cells for any of the lymphoid lineages.
Identifier: GO:0002320
Parent terms: is a hematopoietic progenitor cell differentiation
Child terms with annotated genes: pro-B cell differentiation (1); pro-T cell differentiation (1)
